# GGUAGAA

Organism: Homo sapiens
Source: miEAA, miRBase Seed family mature

microRNAs (1):
- hsa-miR-4650-3p
